Organism: Nakaseomyces glabratus CBS 138
Source: Gene Ontology annotations
Aspect: biological process
Evidence codes: IEA electronic annotation

Genes annotated directly (1):
- CAGL0G03047g: acts upstream of or within, IEA

GO term: positive regulation of nuclear migration during mitotic telophase
Any process that activates or increases the frequency, rate or extent of nuclear migration during mitotic telophase.
Identifier: GO:1902854
Synonyms: up regulation of nuclear migration during mitotic telophase; up-regulation of nuclear migration during mitotic telophase; upregulation of nuclear migration during mitotic telophase
Parent terms: is a positive regulation of nuclear migration along microtubule; is a regulation of nuclear migration during mitotic telophase
Regulates: positively regulates nuclear migration during mitotic telophase
